# Zinc-2 iModulon

Organism: Escherichia coli K-12 MG1655
Source: iModulonDB, dataset precise1k
Method: independent component analysis of an RNA expression compendium
Expression variance explained: 0.08%

Member genes:
- zraP (b4002): zinc responsive, periplasmic protein with chaperone activity [Cell motility]

Regulator: ZraR
Function: Tolerance to high zinc concentration
Category: Uncharacterized
Overlap with the known regulon: precision 100%, recall 33%
